# negative regulation of B cell apoptotic process (GO:0002903)

Organism: Homo sapiens
Source: miEAA, GO Annotations indirect mature

microRNAs (177):
hsa-let-7a-5p, hsa-let-7b-5p, hsa-let-7c-3p, hsa-let-7e-5p, hsa-let-7i-5p, hsa-miR-1-3p, hsa-miR-100-5p, hsa-miR-105-5p, hsa-miR-106b-5p, hsa-miR-10a-5p, hsa-miR-1181, hsa-miR-1184, hsa-miR-1205, hsa-miR-122-5p, hsa-miR-1229-3p, hsa-miR-124-3p, hsa-miR-125b-5p, hsa-miR-1264, hsa-miR-127-3p, hsa-miR-1273h-3p, hsa-miR-1275, hsa-miR-1277-5p, hsa-miR-135a-5p, hsa-miR-140-3p, hsa-miR-145-5p,
hsa-miR-1468-3p, hsa-miR-146a-3p, hsa-miR-1470, hsa-miR-148a-3p, hsa-miR-148b-3p, hsa-miR-149-5p, hsa-miR-152-3p, hsa-miR-155-3p, hsa-miR-155-5p, hsa-miR-16-5p, hsa-miR-17-3p, hsa-miR-17-5p, hsa-miR-181c-5p, hsa-miR-187-3p, hsa-miR-190a-3p, hsa-miR-197-3p, hsa-miR-19a-3p, hsa-miR-19b-3p, hsa-miR-205-5p, hsa-miR-208a-5p, hsa-miR-208b-5p, hsa-miR-20a-5p, hsa-miR-20b-5p, hsa-miR-21-5p, hsa-miR-218-5p,
hsa-miR-22-3p, hsa-miR-223-5p, hsa-miR-24-3p, hsa-miR-2467-3p, hsa-miR-27b-5p, hsa-miR-301a-5p, hsa-miR-301b-5p, hsa-miR-30a-3p, hsa-miR-30b-5p, hsa-miR-30d-3p, hsa-miR-30e-3p, hsa-miR-3145-5p, hsa-miR-3158-5p, hsa-miR-3165, hsa-miR-3166, hsa-miR-3179, hsa-miR-3190-3p, hsa-miR-3202, hsa-miR-320a-3p, hsa-miR-335-3p, hsa-miR-335-5p, hsa-miR-338-3p, hsa-miR-339-5p, hsa-miR-33a-5p, hsa-miR-346,
hsa-miR-34a-5p, hsa-miR-3616-3p, hsa-miR-3660, hsa-miR-367-5p, hsa-miR-3671, hsa-miR-3691-3p, hsa-miR-374b-5p, hsa-miR-375-3p, hsa-miR-3913-3p, hsa-miR-3921, hsa-miR-4257, hsa-miR-4271, hsa-miR-4276, hsa-miR-4299, hsa-miR-431-5p, hsa-miR-4424, hsa-miR-4436b-3p, hsa-miR-4480, hsa-miR-4501, hsa-miR-4504, hsa-miR-4517, hsa-miR-4525, hsa-miR-4526, hsa-miR-4527, hsa-miR-4533,
hsa-miR-4632-5p, hsa-miR-4639-5p, hsa-miR-4640-5p, hsa-miR-4653-3p, hsa-miR-4653-5p, hsa-miR-4665-5p, hsa-miR-4667-3p, hsa-miR-4700-3p, hsa-miR-4713-3p, hsa-miR-4715-5p, hsa-miR-4723-5p, hsa-miR-4725-3p, hsa-miR-4726-5p, hsa-miR-4771, hsa-miR-4793-5p, hsa-miR-484, hsa-miR-486-5p, hsa-miR-489-3p, hsa-miR-497-3p, hsa-miR-5010-5p, hsa-miR-5011-5p, hsa-miR-503-3p, hsa-miR-508-5p, hsa-miR-511-3p, hsa-miR-512-3p,
hsa-miR-512-5p, hsa-miR-5195-5p, hsa-miR-519d-3p, hsa-miR-526b-5p, hsa-miR-542-3p, hsa-miR-544a, hsa-miR-548aj-5p, hsa-miR-548aw, hsa-miR-548f-5p, hsa-miR-548g-5p, hsa-miR-548x-5p, hsa-miR-556-5p, hsa-miR-561-3p, hsa-miR-5695, hsa-miR-5698, hsa-miR-577, hsa-miR-578, hsa-miR-607, hsa-miR-6134, hsa-miR-615-3p, hsa-miR-625-5p, hsa-miR-637, hsa-miR-649, hsa-miR-6503-5p, hsa-miR-6507-3p,
hsa-miR-6511a-3p, hsa-miR-6511b-3p, hsa-miR-6719-3p, hsa-miR-6730-3p, hsa-miR-6735-5p, hsa-miR-6762-5p, hsa-miR-6771-3p, hsa-miR-6778-3p, hsa-miR-6780b-5p, hsa-miR-6784-3p, hsa-miR-6821-5p, hsa-miR-6845-5p, hsa-miR-6862-3p, hsa-miR-6870-5p, hsa-miR-6879-5p, hsa-miR-6880-5p, hsa-miR-6882-3p, hsa-miR-7-5p, hsa-miR-7111-5p, hsa-miR-7843-5p, hsa-miR-7853-5p, hsa-miR-8071, hsa-miR-8485, hsa-miR-9-5p, hsa-miR-92a-3p,
hsa-miR-93-5p, hsa-miR-98-5p
